Microcephaly-intellectual disability-sensorineural hearing loss-epilepsy-abnormal muscle tone syndrome
Homo sapiens, Orphanet rare diseases and associated genes

A rare genetic disease characterized by microcephaly, global developmental delay, intellectual disability, abnormal muscle tone, and sensorineural hearing impairment. Additional variable manifestations include epilepsy, cortical visual impairment, gastrointestinal disturbances, growth restriction, scoliosis, as well as immunodeficiency and thrombocytopenia. Brain imaging may show cerebral atrophy, thin corpus callosum, and hypomyelination.

Identifier: ORPHA:457351
Parent terms: is a Rare syndromic genetic deafness; is a Rare syndromic intellectual disability without multiple congenital anomalies/dysmorphic syndrome; is a Rare genetic ophthalmic disorder with cortical involvement; is a Rare ophthalmic disorder with cortical involvement

Associated genes (1):
- AFG2A (AAA ATPase AFG2A): disease-causing germline mutation(s), PMID:26299366
